Organism: Escherichia coli K-12
Source: Gene Ontology annotations
Aspect: biological process
Evidence codes: IEA electronic annotation; IEP expression pattern; IMP mutant phenotype

Genes annotated directly (6):
- hdeD (acid-resistance membrane protein): acts upstream of or within, IMP PMID:15912452
- hdeB (periplasmic acid stress chaperone HdeB): involved in, IEA
- ybaT (putative transporter YbaT): acts upstream of or within, IEP PMID:12426343
- lepA (30S ribosomal subunit biogenesis factor LepA): acts upstream of or within, IMP PMID:21300907
- yhbO (protein/nucleic acid deglycase 2): acts upstream of or within, IMP PMID:17933887
- mnmE (5-carboxymethylaminomethyluridine-tRNA synthase GTPase subunit): acts upstream of or within, IMP PMID:15522079; IMP PMID:27826291

Further genes annotated to more specific terms (44):
- adiC (arginine:agmatine antiporter)
- alx (Mn(2(+)) exporter Alx)
- ariR (putative two-component system connector protein AriR)
- asr (periplasmic chaperone Asr)
- cadB (lysine:cadaverine antiporter)
- chaA (Na(+)/K(+):H(+) antiporter ChaA)
- clcA (chloride:H(+) antiporter ClcA)
- clcB (putative chloride:H(+) antiporter ClcB)
- dctR (putative DNA-binding transcriptional regulator DctR)
- drpB (cell division protein DrpB)
- epmA (EF-P-lysine lysyltransferase)
- evgS (sensor histidine kinase EvgS)
- focA (formate channel FocA)
- frc (formyl-CoA transferase)
- gadE (DNA-binding transcriptional activator GadE)
- glsA (glutaminase 1)
- hchA (protein/nucleic acid deglycase 1)
- hdeA (periplasmic acid stress chaperone HdeA)
- iraM (anti-adaptor protein IraM)
- lfgB (CP4-57 prophage protease)
- mgrB (PhoQ kinase inhibitor)
- nadR (DNA-binding transcriptional repressor/NMN adenylyltransferase NadR)
- nhaA (Na(+):H(+) antiporter NhaA)
- oxc (oxalyl-CoA decarboxylase)
- phoU (negative regulator of the pho regulon)
- rcsB (DNA-binding transcriptional activator RcsB)
- safA (two-component system connector SafA)
- sodA (superoxide dismutase (Mn))
- speF (inducible ornithine decarboxylase)
- yagU (DUF1440 domain-containing inner membrane protein YagU)
- ybiJ (DUF1471 domain-containing protein YbiJ)
- yceO (DUF2770 domain-containing protein YceO)
- ycfJ (PF05433 family protein YcfJ)
- ycgZ (putative two-component system connector protein YcgZ)
- ydeP (putative oxidoreductase YdeP)
- ydgU (uncharacterized protein YdgU)
- ygiN (putative quinol monooxygenase YgiN)
- yhcN (DUF1471 domain-containing stress-induced protein YhcN)
- yhdV (lipoprotein YhdV)
- yhiM (inner membrane protein YhiM)
- yjaA
- yjcB (uncharacterized protein YjcB)
- yodD (stress-induced protein)
- yqgB

GO term: response to pH
Any process that results in a change in state or activity of a cell or an organism (in terms of movement, secretion, enzyme production, gene expression, etc.) as a result of a pH stimulus. pH is a measure of the acidity or basicity of an aqueous solution.
Identifier: GO:0009268
Parent terms: is a response to abiotic stimulus
Child terms with annotated genes: response to alkaline pH (3); response to acidic pH (40); cellular response to pH (29)
